Set: Nucleotide excision repair
Species: Danio rerio
Database: FishEnrichr library KEGG 2019
Set type: genes taking part in a curated pathway

Genes (44):
- rpa2 (replication protein A2)
- rfc4 (replication factor C (activator 1) 4)
- pold1 (polymerase (DNA directed), delta 1, catalytic subunit)
- pole4 (polymerase (DNA-directed), epsilon 4, accessory subunit)
- pold4 (DNA polymerase delta 4, accessory subunit)
- rpa1 (replication protein A1)
- rfc2 (replication factor C (activator 1) 2)
- gtf2h3 (general transcription factor IIH subunit 3)
- ercc5 (ERCC excision repair 5, endonuclease)
- ercc6 (ERCC excision repair 6, chromatin remodeling factor)
- ercc2 (ERCC excision repair 2, TFIIH core complex helicase subunit)
- gtf2h1 (general transcription factor IIH subunit 1)
- xpc (xeroderma pigmentosum, complementation group C)
- ercc3 (ERCC excision repair 3, TFIIH core complex helicase subunit)
- mnat1 (MNAT1 component of CDK activating kinase)
- lig1 (DNA ligase 1)
- xpa (xeroderma pigmentosum, complementation group A)
- rfc5 (replication factor C (activator 1) 5)
- pold2 (polymerase (DNA directed), delta 2, regulatory subunit)
- ercc8 (ERCC excision repair 8, CSA ubiquitin ligase complex subunit)
- gtf2h5 (general transcription factor IIH subunit 5)
- pole (polymerase (DNA directed), epsilon)
- ercc1 (ERCC excision repair 1, endonuclease non-catalytic subunit)
- cul4a (cullin 4A)
- pold3 (polymerase (DNA-directed), delta 3, accessory subunit)
- rbx1 (ring-box 1, E3 ubiquitin protein ligase)
- rpa3 (replication protein A3)
- rad23ab (RAD23 homolog A, nucleotide excision repair protein b)
- rfc1 (replication factor C (activator 1) 1)
- ddb2 (damage specific DNA binding protein 2)
- cdk7 (cyclin dependent kinase 7)
- rad23aa (RAD23 homolog A, nucleotide excision repair protein a)
- pole3 (polymerase (DNA directed), epsilon 3 (p17 subunit))
- cetn2 (centrin 2)
- cul4b (cullin 4B)
- rad23b (RAD23 homolog B, nucleotide excision repair protein)
- pole2 (polymerase (DNA directed), epsilon 2)
- gtf2h4 (general transcription factor IIH subunit 4)
- pcna (proliferating cell nuclear antigen)
- ercc4 (ERCC excision repair 4, endonuclease catalytic subunit)
- ddb1 (damage specific DNA binding protein 1)
- rfc3 (replication factor C (activator 1) 3)
- ccnh (cyclin H)
- gtf2h2 (general transcription factor IIH subunit 2)
